# transcription by RNA polymerase III (GO:0006383)

Organism: Drosophila melanogaster
Source: FlyEnrichr library GO Biological Process GeneRIF
Set type: genes linked to the term through PubMed papers that mention both

Genes (11):
192347, AGO2, Dcr-2, Max, Myc, Pbp45, Pbp49, pros, RNaseP:RNA, Tbp, Trf
